# midbody abscission

Organism: Macaca mulatta
Source: Gene Ontology annotations
Aspect: biological process
Evidence codes: IBA biological aspect of ancestor; IEA electronic annotation

The process by which the midbody, the cytoplasmic bridge that connects the two prospective daughter cells, is severed at the end of mitotic cytokinesis, resulting in two separate daughter cells.

Genes annotated directly (2):
- CEP55 (centrosomal protein 55): involved in, IBA; IEA
- MITD1 (microtubule interacting and trafficking domain containing 1): involved in, IBA; IEA

Genes annotated directly: involved in, IEA (23):
VPS4B, CHMP3, CHMP6, A0A1D5QK65, VPS4A, A0A5F8A6J7, CHMP4C, CHMP4A, CHMP2B, MTMR3, KIF20A, PDCD6IP, MTMR4, SPART, ZFYVE19, CHMP2A, CHMP7, SNTB2, CHMP5, IST1, TM9SF1, CHMP1B, CHMP4B

Identifier: GO:0061952
Synonyms: cell separation during cytokinesis; cytokinetic abscission
Parent terms: is a membrane organization; is a mitotic cytokinetic process
